Organism: Mus musculus
Source: Mouse Genome Informatics, Mammalian Phenotype annotations of single-gene genotypes

Genes whose perturbation gives this phenotype (2):
- Dennd5b (DENN domain containing 5B): Dennd5b<em1Smgo>/Dennd5b<em1Smgo> PMID:30837651
- Stx2 (syntaxin 2): Stx2<tm1Dcru>/Stx2<tm1Dcru> PMID:16710473

Phenotype: increased small intestine length
increased length of the portion of the digestive tube between the stomach and the cecum, consisting of the duodenum, ileum and jejunum
Identifier: MP:0013957
Synonyms: long small intestine
Parent terms: is a increased intestine length; is a abnormal small intestine length
